cfa-miR-653
Canis lupus familiaris, miRDB v6.0

Method: targets predicted by MirTarget, scored from 50 to 100; a score above 80 is most likely real

Predicted targets, score 80 to 90 (39):
- GCA (grancalcin)
- ALDOB (aldolase, fructose-bisphosphate B)
- CC2D1B (coiled-coil and C2 domain containing 1B)
- ATXN1 (ataxin 1)
- XTBD1 (XRN2 binding domain containing 1)
- LRP2BP (LRP2 binding protein)
- SUZ12 (SUZ12 polycomb repressive complex 2 subunit)
- EIF3A (eukaryotic translation initiation factor 3 subunit A)
- GPATCH2 (G-patch domain containing 2)
- IQCH (IQ motif containing H)
- FBXO32 (F-box protein 32)
- BLOC1S5 (biogenesis of lysosomal organelles complex 1 subunit 5)
- MAP7 (microtubule associated protein 7)
- NBEAL1 (neurobeachin like 1)
- ASPN (asporin)
- PDS5B (PDS5 cohesin associated factor B)
- RTL4 (retrotransposon Gag like 4)
- BAAT (bile acid-CoA:amino acid N-acyltransferase)
- C10H12orf56 (chromosome 10 C12orf56 homolog)
- C1H18orf63 (chromosome 1 C18orf63 homolog)
- LAPTM5 (lysosomal protein transmembrane 5)
- RSF1 (remodeling and spacing factor 1)
- GABRA5 (gamma-aminobutyric acid type A receptor subunit alpha5)
- ARFGAP3 (ADP ribosylation factor GTPase activating protein 3)
- GBP6 (guanylate binding protein family member 6)
- ADD3 (adducin 3)
- MMUT (methylmalonyl-CoA mutase)
- ZNF180 (zinc finger protein 180)
- GATM (glycine amidinotransferase)
- LOC484461 (zinc finger protein 234)
- SIRT1 (sirtuin 1)
- PBX1 (PBX homeobox 1)
- NT5C3A (5'-nucleotidase, cytosolic IIIA)
- MKRN3 (makorin ring finger protein 3)
- LOC102156842 (lipopolysaccharide-binding protein-like)
- ATOH7 (atonal bHLH transcription factor 7)
- SAP30L (SAP30 like)
- RIMS2 (regulating synaptic membrane exocytosis 2)
- ZDHHC20 (zinc finger DHHC-type palmitoyltransferase 20)

Predicted targets, score 90 to 100 (20):
C7 COPS7B DCUN1D1 EGR2 FAM135A LAMP2 LOC100683958 MARCHF6 NFIA NOVA1 ODC1 OSBPL11 PRPF18 PRPSAP2 PTPN22 RANBP3L SLC12A2 SPRY2 TMED7 ZNF782

Transcript models since retired from RefSeq, score 80 or more (126):
- XM_014115745
- XM_014109507
- XM_005624835
- XM_005627769
- XM_014121863
- XM_005641160
- XM_005637954
- XM_005627799
- XM_014112275
- XM_014118574
- XM_014114795
- XM_548882
- XM_005619549
- XM_014118562
- XM_014109946
- XM_014118564
- XM_005639087
- XM_014115740
- XM_014118559
- XM_014121802
- XM_005615456
- XM_014112659
- XM_014109506
- XM_014112361
- XM_544740
- XM_014118572
- XM_014108961
- XM_005627859
- XM_014115743
- XM_014117207
- XM_014113736
- XM_005615458
- XM_005642403
- XM_014117208
- XM_014110429
- XM_014109511
- XM_005627853
- XM_014118027
- XM_005627039
- XM_014117205
- XM_005624991
- XM_014118568
- XM_014110765
- XM_014117206
- XM_543203
- XM_014113735
- XM_533391
- XM_005639084
- XM_014118569
- XM_014113734
- XM_014118563
- XM_005627846
- XM_014115746
- XM_005640253
- XM_005627035
- XM_003432496
- XM_014120337
- XM_014110535
- XM_005618225
- XM_014120132
- XM_014118107
- XM_005639086
- XM_545786
- XM_005627034
- XM_014119733
- XM_005639089
- XM_005633255
- XM_014111946
- XM_005639668
- XM_003432274
- XM_014117209
- XM_005639088
- XM_005635047
- XM_014118560
- XM_535758
- XM_005627797
- XM_005627037
- XM_014113731
- XM_014112266
- XM_005639080
- XM_014118106
- XM_014118558
- XM_005627854
- XM_014113733
- XM_005639082
- XM_005633257
- XM_005615459
- XM_005627798
- XM_014110566
- XM_005627848
- XM_005639553
- XM_014110564
- XM_014118570
- XM_014109509
- XM_014112294
- XM_014121837
- XM_014110567
- XM_014118573
- XM_014110169
- XM_014117886
- XM_533426
- XM_014117086
- XM_014115741
- XM_005633958
- XM_005639081
- XM_005615457
- XM_014118571
- XM_014117204
- XM_005625788
- XM_537975
- XM_014115742
- XM_534599
- XM_014113732
- XM_014106746
- XM_005639085
- XM_014118561
- XM_005639083
- XM_005637955
- XM_014118566
- XM_005625954
- XM_014110563
- XM_005616470
- XM_014118567
- XM_014118028
- XM_005639552
- XM_014115744
